microRNA set: CA5B
Species: Homo sapiens
Database: miEAA, NPInter mature

microRNAs (16):
hsa-miR-129-1-3p hsa-miR-129-2-3p hsa-miR-141-3p hsa-miR-15b-3p hsa-miR-200a-3p hsa-miR-20b-3p hsa-miR-302b-3p hsa-miR-302d-3p hsa-miR-3136-5p hsa-miR-3149 hsa-miR-562 hsa-miR-586 hsa-miR-612 hsa-miR-938 hsa-miR-944 hsa-miR-96-3p
